Organism: Danio rerio
Source: Alliance of Genome Resources disease annotations
Evidence codes: IEA electronic annotation

Associated genes (1):
- ano3 (anoctamin 3): implicated via orthology, IEA based on ANO3 (Hsa)

Disease: dystonia 24
A focal dystonia that is characterized by focal dystonia affecting the neck, laryngeal muscles, and muscles of the upper limbs, and has material basis in autosomal dominant inheritance of heterozygous mutation in the anoctamin 3 (ANO3) gene on chromosome 11p14.
Identifier: DOID:0090052
Synonyms: ANO3-RELATED DISORDER; DYT24
Parent terms: is a autosomal dominant disease; is a focal dystonia
